Organism: Schizosaccharomyces pombe
Source: PomBase single-locus phenotype annotations

Genes whose perturbation gives this phenotype (20):
- cdc18 (MCM loader): cdc18-K46 (unknown, Not assayed or wild type, microscopy) PMID:10888871
- erg5 (C-22 sterol desaturase Erg5): erg5delta (deletion, microscopy) PMID:18310029
- rsv1 (DNA-binding transcription repressor Rsv1): rsv1delta (deletion, microscopy) PMID:17927811
- rik1 (CLRC ubiquitin ligase complex WD repeat protein Rik1): rik1delta (deletion, microscopy) PMID:15197176
- dam1 (DASH complex subunit Dam1): dam1delta (deletion, microscopy) PMID:33529549
- taz1 (telomere length regulator): taz1delta (deletion, microscopy) PMID:15197176
- rad4 (BRCT domain protein Rad4): rad4-116 (amino_acid_mutation, Not assayed or wild type, microscopy) PMID:10888871
- meu14 (sporulation specific PIL domain protein Meu14): meu14+ (wild_type, Overexpression, microscopy) PMID:20410137
- tfx1 (translin family protein): tfx1delta (deletion, microscopy) PMID:18062930
- tsn1 (translin): tsn1delta (deletion, microscopy) PMID:18062930
- isp3 (protein isp3): isp3delta (deletion, microscopy) PMID:24623719
- mcm2 (MCM DNA helicase complex subunit Mcm2): cdc19-P1 (amino_acid_mutation, Not assayed or wild type, microscopy) PMID:10888871
- hse1 (ESCRT-0 subunit protein HSE1): hse1-S176D (amino_acid_mutation, Not assayed or wild type, microscopy) PMID:17951524
- swi6 (heterochromatin (HP1) family chromodomain protein Swi6): swi6delta (deletion, microscopy) PMID:15197176
- rad3 (ATR checkpoint kinase Rad3): rad3delta (deletion, microscopy) PMID:10888871
- rsv2 (DNA-binding transcription factor Rsv2): rsv2delta (deletion, microscopy) PMID:17927811
- pnu1 (endodeoxyribonuclease Pnu1): end1-458 (unknown, Not assayed or wild type, Other) PMID:17192844
- mcm4 (MCM DNA helicase complex subunit Mcm4): cdc21-M68 (unknown, Not assayed or wild type, microscopy) PMID:10888871
- clr4 (histone lysine H3-K9 methyltransferase (Suv39) Clr4): clr4-R320H (amino_acid_mutation, Not assayed or wild type, microscopy) PMID:15197176; clr4-G378S (amino_acid_mutation, Not assayed or wild type, microscopy) PMID:15197176; clr4-680 (partial_amino_acid_deletion, Not assayed or wild type, microscopy) PMID:15197176; 2 more
- sst4 (ESCRT 0 complex subunit sst4): sst4-S316D (amino_acid_mutation, Not assayed or wild type, microscopy) PMID:17951524; sst4-S272D,S316D (amino_acid_mutation, Not assayed or wild type, microscopy) PMID:17951524; sst4-S272D (amino_acid_mutation, Not assayed or wild type, microscopy) PMID:17951524

Phenotype: normal spore morphology
A cell phenotype characterized by normal spore morphology, i.e. the size, shape, and structure of the spore are indistinguishable from wild type.
Identifier: FYPO:0000943
Parent terms: is a normal cell morphology
